Pou2f1 (POU domain, class 2, transcription factor 1) (part 3 of 3)
Mus musculus, TFLink, small- and large-scale evidence

Targets, continued:
Rabgap1, Rabgef1, Rabggta, Rabggtb, Rabif, Rabl2, Rabl3, Rabl6, Rac1, Racgap1, Rad1, Rad17, Rad18, Rad21, Rad23a, Rad23b, Rad50, Rad51, Rad51ap1, Rad51b, Rad51c, Rad51d, Rad52, Rad54b, Rad54l,
Rad54l2, Rad9a, Rad9b, Radil, Rae1, Raf1, Rai1, Rala, Ralb, Ralbp1, Ralgapa2, Ralgapb, Ralgps2, Raly, Ramac, Ramacl, Ran, Ranbp1, Ranbp10, Ranbp2, Ranbp3, Ranbp6, Rangap1, Rap1b, Rap2a,
Rap2c, Rapgef1, Rapgef2, Rapgef6, Rapsn, Rara, Rars1, Rars2, Rasal1, Rasal3, Rasgrp2, Rassf1, Rassf2, Rassf5, Raver1, Rb1cc1, Rbak, Rbbp4, Rbbp6, Rbbp7, Rbck1, Rbfa, Rbfox2, Rbis, Rbks,
Rbl2, Rbm11, Rbm12, Rbm12b2, Rbm14, Rbm15, Rbm17, Rbm18, Rbm19, Rbm22, Rbm25, Rbm26, Rbm27, Rbm33, Rbm34, Rbm38, Rbm39, Rbm4, Rbm41, Rbm42, Rbm43, Rbm45, Rbm48, Rbm4b, Rbm5,
Rbm6, Rbm7, Rbm8a, Rbms2, Rbmx, Rbmx2, Rbpj, Rbsn, Rbx1, Rc3h1, Rc3h2, Rcan1, Rcan3, Rcc1, Rcc1l, Rcc2, Rce1, Rchy1, Rcl1, Rcn1, Rcor1, Rcor2, Rdh10, Rdh11, Rdh13,
Rdh14, Rdh7, Rdm1, Recql, Recql4, Recql5, Reep2, Reep5, Rela, Rell1, Relt, Reps1, Rer1, Rere, Resf1, Retreg1, Retreg2, Retreg3, Retsat, Rev3l, Rex1bd, Rexo1, Rexo2, Rexo4, Rexo5,
Rfc1, Rfc2, Rfc3, Rfc4, Rfc5, Rfesd, Rfng, Rfwd3, Rfx1, Rfx2, Rfx3, Rfx5, Rfx7, Rfxank, Rfxap, Rgcc, Rgl1, Rgl2, Rgmb, Rgs1, Rgs14, Rgs16, Rgs18, Rgs2, Rgs9,
Rhbdd1, Rhbdd2, Rhbdd3, Rhd, Rheb, Rhno1, Rhoa, Rhob, Rhof, Rhog, Rhoh, Rhoq, Rhot1, Rhot2, Rhov, Ric1, Ric8a, Ric8b, Rilpl2, Rin1, Ring1, Rint1, Riok2, Riox1, Riox2,
Ripk1, Ripk2, Rit1, Rita1, Rlf, Rlim, Rmc1, Rmdn1, Rmdn3, Rmi1, Rmnd1, Rmnd5a, Rmnd5b, Rmp64, Rnaseh1, Rnaseh2b, Rnaseh2c, Rnasek, Rnasel, Rnd1, Rnd2, Rnf10, Rnf103, Rnf11, Rnf111,
Rnf113a2, Rnf114, Rnf115, Rnf121, Rnf123, Rnf126, Rnf13, Rnf130, Rnf138, Rnf139, Rnf14, Rnf141, Rnf144a, Rnf145, Rnf146, Rnf149, Rnf166, Rnf167, Rnf168, Rnf169, Rnf170, Rnf181, Rnf182, Rnf185, Rnf187,
Rnf19a, Rnf19b, Rnf2, Rnf20, Rnf214, Rnf216, Rnf24, Rnf26, Rnf31, Rnf34, Rnf38, Rnf4, Rnf40, Rnf41, Rnf44, Rnf5, Rnf7, Rnf8, Rnft1, Rnft2, Rngtt, Rnh1, Rnmt, Rnpep, Rnps1,
Ro60, Robo3, Rock1, Romo1, Ropn1l, Rora, Rpa1, Rpa3, Rpain, Rpap1, Rpap3, Rpf1, Rpf2, Rpgrip1l, Rpia, Rpl10, Rpl10a, Rpl11, Rpl12, Rpl13, Rpl13a, Rpl14, Rpl15, Rpl17, Rpl18,
Rpl18a, Rpl19, Rpl21, Rpl22, Rpl22l1, Rpl23, Rpl23a, Rpl24, Rpl26, Rpl27, Rpl27a, Rpl28, Rpl3, Rpl30, Rpl31, Rpl32, Rpl34, Rpl35, Rpl35a, Rpl36a, Rpl37, Rpl38, Rpl41, Rpl6, Rpl7,
Rpl7a, Rpl7l1, Rpl8, Rpl9, Rplp0, Rplp1, Rplp2, Rpn1, Rpn2, Rpp14, Rpp21, Rpp30, Rpp38, Rpp40, Rprd1a, Rprd1b, Rprd2, Rps10, Rps11, Rps12, Rps13, Rps14, Rps15, Rps15a, Rps16,
Rps17, Rps18, Rps19, Rps19bp1, Rps2, Rps20, Rps21, Rps23, Rps24, Rps25, Rps26, Rps27, Rps27a, Rps27l, Rps28, Rps29, Rps3, Rps3a1, Rps5, Rps6, Rps6ka1, Rps6ka2, Rps6ka3, Rps6ka5, Rps6kb1,
Rps6kb2, Rps6kc1, Rps7, Rps8, Rps9, Rpsa, Rptor, Rpusd1, Rpusd2, Rpusd3, Rpusd4, Rraga, Rragc, Rras, Rras2, Rrbp1, Rrm1, Rrn3, Rrp1, Rrp12, Rrp15, Rrp1b, Rrp36, Rrp8, Rrp9,
Rrs1, Rsad1, Rsad2, Rsbn1, Rsbn1l, Rsf1, Rsl1, Rsl24d1, Rspry1, Rsrc2, Rsrp1, Rsu1, Rtca, Rtcb, Rtel1, Rtf1, Rtf2, Rtkn2, Rtn2, Rtn3, Rtn4, Rtraf, Rttn, Rubcn, Rundc1,
Rundc3b, Runx3, Rusc1, Ruvbl1, Ruvbl2, Rwdd1, Rwdd2a, Rwdd4a, Rxrb, S100a1, S100a3, S100pbp, Saal1, Sac3d1, Sacm1l, Sacs, Sae1, Safb, Safb2, Sag, Sall3, Samd8, Samhd1, Samm50, Samsn1,
Samtor, Sanbr, Sap30, Sap30bp, Sap30l, Sapcd2, Sar1a, Sar1b, Saraf, Sarm1, Sarnp, Sars1, Sars2, Sart1, Sart3, Sass6, Satb2, Sav1, Saxo2, Saysd1, Sbds, Sbf1, Sbk1, Sbk2, Sbno1,
Sbno2, Sc5d, Scaf1, Scaf11, Scaf4, Scaf8, Scai, Scamp2, Scamp3, Scamp4, Scamp5, Scap, Scarb1, Sccpdh, Scfd2, Sclt1, Scly, Scml4, Scnm1, Sco2, Scoc, Scp2, Scpep1, Scrib, Scrn2,
Scrn3, Scyl1, Scyl2, Sdad1, Sdcbp2, Sdccag8, Sde2, Sdf2, Sdf2l1, Sdf4, Sdha, Sdhaf2, Sdhaf3, Sdhaf4, Sdhb, Sdhc, Sdhd, Sdr39u1, Sec11a, Sec11c, Sec13, Sec14l1, Sec16a, Sec22a, Sec22b,
Sec22c, Sec23a, Sec23b, Sec23ip, Sec24a, Sec24b, Sec24c, Sec24d, Sec31a, Sec61a1, Sec61a2, Sec61b, Sec61g, Sec62, Sec63, Secisbp2, Secisbp2l, Sectm1b, Seh1l, Sel1l, Selenbp1, Selenoi, Selenok, Selenoo, Selenos,
Selenot, Selplg, Sema4a, Sema4d, Sema4f, Sema6b, Sema6c, Sema7a, Senp1, Senp2, Senp3, Senp5, Senp8, Sephs1, Sephs2, Sepsecs, Septin10, Septin11, Septin2, Septin6, Septin7, Septin9, Serac1, Serbp1, Serf1,
Serf2, Serhl, Serinc1, Serinc3, Serinc4, Serinc5, Serp1, Serpina3f, Serpina3g, Serpinb10, Serpinb12, Serpinb3b, Serpinb9, Serpini1, Sertad1, Sertad2, Sesn1, Sesn2, Sesn3, Set, Setd1a, Setd1b, Setd3, Setd5, Setd6,
Setd7, Setdb2, Setmar, Setx, Sf1, Sf3a1, Sf3a2, Sf3a3, Sf3b1, Sf3b2, Sf3b3, Sf3b4, Sf3b6, Sfmbt1, Sfpq, Sfr1, Sfswap, Sft2d1, Sft2d2, Sfxn1, Sfxn2, Sfxn4, Sfxn5, Sgcb, Sgip1,
Sgk1, Sgms1, Sgo2, Sgpl1, Sgsh, Sgsm3, Sgta, Sh2b2, Sh2b3, Sh2d2a, Sh2d3c, Sh3bp1, Sh3bp4, Sh3bp5, Sh3bp5l, Sh3gl1, Sh3glb1, Sh3rf1, Sh3yl1, Sharpin, Shb, Shc1, Shcbp1, Shisa5, Shkbp1,
Shld1, Shld2, Shmt1, Shoc2, Siae, Siah1a, Siah1b, Sigmar1, Sik1, Sik3, Sike1, Sil1, Sin3a, Sin3b, Sipa1, Sipa1l1, Sipa1l3, Sir2l1, Siral2, Sirt2, Sirt3, Sirt4, Sirt6, Sirt7, Siva1,
Six3, Six5, Ska3, Skap1, Ski, Skic2, Skic3, Skic8, Skil, Skp1, Skp2, Sla, Slain1, Slain2, Slamf1, Slamf7, Slbp, Slc10a3, Slc11a2, Slc12a4, Slc12a6, Slc12a7, Slc12a9, Slc13a3, Slc15a3,
Slc15a4, Slc16a1, Slc16a10, Slc16a3, Slc17a5, Slc18a1, Slc19a1, Slc1a2, Slc1a4, Slc1a5, Slc20a1, Slc22a5, Slc24a4, Slc25a10, Slc25a11, Slc25a12, Slc25a13, Slc25a16, Slc25a17, Slc25a19, Slc25a20, Slc25a22, Slc25a23, Slc25a25, Slc25a27,
Slc25a28, Slc25a29, Slc25a3, Slc25a32, Slc25a33, Slc25a35, Slc25a38, Slc25a39, Slc25a4, Slc25a40, Slc25a45, Slc25a46, Slc25a5, Slc25a51, Slc26a11, Slc27a4, Slc29a3, Slc2a1, Slc2a3, Slc2a6, Slc2a9, Slc30a1, Slc30a5, Slc30a6, Slc30a9,
Slc31a1, Slc33a1, Slc33a2, Slc35a1, Slc35a2, Slc35a4, Slc35a5, Slc35b1, Slc35b2, Slc35b3, Slc35b4, Slc35c1, Slc35e1, Slc35e3, Slc35f6, Slc35h1, Slc36a1, Slc37a1, Slc37a2, Slc37a3, Slc38a10, Slc38a12, Slc38a2, Slc38a6, Slc38a7,
Slc38a9, Slc39a1, Slc39a11, Slc39a13, Slc39a14, Slc39a3, Slc39a4, Slc39a7, Slc39a9, Slc3a2, Slc41a1, Slc43a1, Slc44a1, Slc45a4, Slc46a3, Slc48a1, Slc49a4, Slc4a1ap, Slc4a2, Slc50a1, Slc52a2, Slc52a3, Slc5a6, Slc60a2b, Slc61a1,
Slc66a2, Slc67a2, Slc68a1, Slc68a2, Slc6a12, Slc6a6, Slc72a1, Slc7a1, Slc7a5, Slc7a6os, Slc7a7, Slc8b1, Slc9a1, Slc9a5, Slc9a8, Slc9b2, Slc9d1, Slf2, Slfn2, Slirp, Slmap, Sltm, Slx1b, Slx4, Slx4ip,
Slx9, Smad1, Smad2, Smad3, Smad4, Smap1, Smap2, Smarca4, Smarca5, Smarcad1, Smarcal1, Smarcb1, Smarcc1, Smarcd2, Smarce1, Smc3, Smc4, Smc5, Smchd1, Smcr8, Smdt1, Smg1, Smg5, Smg6, Smg7,
Smg8, Smg9, Smim1, Smim11, Smim12, Smim13, Smim14, Smim20, Smim26, Smim29, Smim3, Smim30, Smim33, Smim7, Smim8, Smn1, Smndc1, Smox, Smpd1, Smpd2, Smpd3, Smpd4, Smtn, Smu1, Smurf1,
Smyd2, Smyd3, Smyd5, Snap23, Snap29, Snap47, Snapc1, Snapc2, Snapc3, Snapc5, Snapin, Snd1, Sned1, Snf8, Snhg16, Snip1, Snn, Snrk, Snrnp200, Snrnp25, Snrnp27, Snrnp35, Snrnp40, Snrnp48, Snrnp70,
Snrpa, Snrpa1, Snrpb, Snrpc, Snrpd1, Snrpd2, Snrpd3, Snrpe, Snrpf, Sntb2, Snu13, Snupn, Snw1, Snx1, Snx11, Snx14, Snx15, Snx16, Snx17, Snx18, Snx25, Snx27, Snx29, Snx3, Snx30,
Snx5, Soat1, Socs1, Socs3, Socs4, Socs6, Socs7, Sod1, Sod2, Son, Sord, Sos1, Sowahc, Sox12, Sox8, Sp1, Sp2, Sp4, Sp7, Spa17, Spaca6, Spag5, Spag7, Spag9, Spart,
Spast, Spata1, Spata13, Spata17, Spata2, Spata24, Spata2l, Spata33, Spata6, Spats1, Spc24, Spc25, Spcs1, Spcs2, Spcs3, Spdl1, Spdye4b, Specc1, Specc1l, Spef1, Spef1l, Spg11, Spg7, Sphk2, Spi1,
Spice1, Spidr, Spindoc, Spink10, Spmap2l, Spmip2, Spmip8, Spns2, Spns3, Spop, Spout1, Sppl2a, Sppl3, Spr, Spred2, Spring1, Spry4, Spryd3, Spryd4, Spryd7, Spsb1, Spsb3, Sptan1, Sptlc1, Sptlc2,
Sptssa, Spty2d1, Spx, Sqle, Sra1, Srcap, Srd5a1, Srd5a3, Srebf1, Srebf2, Srf, Srfbp1, Srgap2, Srgn, Sri, Srl, Srm, Srp14, Srp19, Srp68, Srpk1, Srpk2, Srpra, Srprb, Srr,
Srrd, Srrm1, Srrm2, Srrm3, Srsf1, Srsf11, Srsf2, Srsf3, Srsf4, Srsf5, Srsf6, Srsf7, Srsf9, Srxn1, Ss18l1, Ss18l2, Ssb, Ssbp1, Ssbp2, Ssbp3, Ssc4d, Ssh2, Ssmem1, Ssna1, Ssr2,
Ssr3, Ssr4, Ssrp1, Ssu72, Ssx2ip, St13, St3gal2, St3gal3, St6galnac3, St6galnac4, St6galnac6, St7, St7l, Stab1, Stag1, Stag2, Stag3, Stam, Stam2, Stambp, Stard10, Stard3nl, Stard5, Stard6, Stard9,
Stat3, Stat5a, Stat5b, Stau1, Steap3, Stil, Stim2, Stip1, Stk10, Stk11, Stk16, Stk25, Stk32c, Stk38, Stk38l, Stk4, Stk40, Stkld1, Stmn1, Stn1, Stom, Stoml1, Stoml2, Ston2, Stpg1,
Stpg2, Stra6, Strada, Stradb, Strap, Strbp, Strip1, Strn3, Stt3a, Stt3b, Stx11, Stx16, Stx17, Stx18, Stx2, Stx4a, Stx6, Stx7, Stx8, Stxbp2, Stxbp3, Stxbp4, Stxbp5, Styk1, Styx,
Styxl1, Sub1, Sucla2, Suclg1, Suco, Suds3, Sufu, Sugct, Sugp1, Sugp2, Sugt1, Sumf1, Sumf2, Sumo1, Sumo2, Sumo3, Sun1, Sun2, Suox, Supt20, Supt3, Supt4a, Supt5, Supt7l, Surf1,
Surf2, Surf4, Surf6, Susd3, Susd6, Suv39h1, Suv39h2, Suz12, Svbp, Svil, Swi5, Swt1, Syf2, Syk, Sympk, Syn1, Syn3, Syncrip, Syne3, Syngr4, Synj2, Synj2bp, Synrg, Sys1, Syt11,
Syt2, Syt3, Sytl1, Szrd1, Szt2, Tab1, Tab2, Tab3, Tac4, Tacc1, Tacc3, Taco1, Tada2a, Tada2b, Tada3, Taf1, Taf10, Taf11, Taf12, Taf13, Taf15, Taf1a, Taf1b, Taf1d, Taf3,
Taf4, Taf4b, Taf5, Taf5l, Taf6l, Taf7, Taf8, Taf9, Tagap, Taldo1, Tamm41, Tanc1, Tango2, Tango6, Tank, Taok1, Taok2, Taok3, Tap1, Tap2, Tapbp, Tapbpl, Tarbp1, Tarbp2, Tardbp,
Tarm1, Tars1, Tars2, Tas1r1, Tasor2, Tasp1, Tatdn1, Tatdn2, Tatdn3, Tax1bp1, Tax1bp3, Taz, Tbc1d1, Tbc1d10a, Tbc1d10b, Tbc1d10c, Tbc1d13, Tbc1d14, Tbc1d15, Tbc1d17, Tbc1d2, Tbc1d20, Tbc1d22a, Tbc1d22b, Tbc1d23,
Tbc1d24, Tbc1d31, Tbc1d32, Tbc1d5, Tbc1d7, Tbc1d8, Tbc1d8b, Tbca, Tbcb, Tbccd1, Tbcd, Tbcel, Tbck, Tbk1, Tbkbp1, Tbl2, Tbl3, Tbp, Tbpl1, Tbrg4, Tbx3, Tbx6, Tcam1, Tcea1, Tcea2,
Tceanc, Tceanc2, Tcerg1, Tcf19, Tcf25, Tcf3, Tcf4, Tchp, Tcof1, Tcp1, Tcp11, Tcp11l2, Tcta, Tctn1, Tctn3, Tdg, Tdp1, Tdp2, Tdrd3, Tdrd7, Tdrkh, Tec, Tecpr1, Tecpr2, Tedc1,
Tedc2, Tef, Tefm, Telo2, Ten1, Tent2, Tent4a, Tent4b, Tent5b, Tent5c, Tepsin, Terf2, Terf2ip, Tert, Tesk2, Tesmin, Tespa1, Tet2, Tet3, Tex10, Tex14, Tex2, Tex261, Tex264, Tex30,
Tex9, Tfam, Tfb1m, Tfb2m, Tfcp2, Tfdp1, Tfdp2, Tfe3, Tfeb, Tfg, Tfip11, Tfpt, Tfr2, Tfrc, Tg, Tgds, Tgfb1, Tgfbrap1, Tgif1, Tgif2, Tgs1, Tha1, Thada, Thap11, Thap12,
Thap2, Thap4, Thap7, Them4, Themis, Thg1l, Thnsl1, Thoc1, Thoc2, Thoc3, Thop1, Thra, Thrap3, Thrb, Thtpa, Thumpd1, Thumpd2, Thumpd3, Tia1, Tial1, Ticam1, Tigar, Tigd2, Tigd3, Tigd5,
Timcc, Timm10, Timm10b, Timm13, Timm17a, Timm21, Timm22, Timm23, Timm29, Timm44, Timm50, Timm8b, Timm9, Timmdc1, Timp2, Tinf2, Tiprl, Tjap1, Tk1, Tk2, Tlcd1, Tlcd2, Tlcd3a, Tlcd3b, Tle1,
Tle3, Tle4, Tle6, Tlk2, Tln1, Tlnrd1, Tm2d2, Tm7sf2, Tm9sf1, Tm9sf2, Tm9sf3, Tm9sf4, Tma16, Tma7, Tmbim1, Tmbim4, Tmbim6, Tmc6, Tmc8, Tmcc1, Tmco1, Tmco4, Tmed10, Tmed2, Tmed3,
Tmed4, Tmed5, Tmed7, Tmed9, Tmem101, Tmem106b, Tmem106c, Tmem107, Tmem109, Tmem11, Tmem115, Tmem116, Tmem120a, Tmem120b, Tmem123, Tmem126b, Tmem127, Tmem129, Tmem131, Tmem135, Tmem138, Tmem140, Tmem143, Tmem144, Tmem147,
Tmem14c, Tmem154, Tmem156, Tmem160, Tmem161a, Tmem161b, Tmem165, Tmem167, Tmem167b, Tmem169, Tmem170b, Tmem175, Tmem176a, Tmem176b, Tmem177, Tmem179b, Tmem18, Tmem183a, Tmem184c, Tmem185b, Tmem191, Tmem192, Tmem198, Tmem198b, Tmem201,
Tmem203, Tmem208, Tmem209, Tmem214, Tmem216, Tmem217, Tmem218, Tmem219, Tmem222, Tmem223, Tmem229b, Tmem230, Tmem231, Tmem234, Tmem237, Tmem240, Tmem245, Tmem248, Tmem25, Tmem256, Tmem258, Tmem259, Tmem260, Tmem267, Tmem268,
Tmem33, Tmem35b, Tmem38b, Tmem39a, Tmem39b, Tmem40, Tmem41b, Tmem42, Tmem43, Tmem44, Tmem50a, Tmem50b, Tmem59, Tmem60, Tmem62, Tmem63b, Tmem65, Tmem67, Tmem68, Tmem69, Tmem70, Tmem71, Tmem79, Tmem80, Tmem86a,
Tmem87a, Tmem87b, Tmem94, Tmem97, Tmem9b, Tmf1, Tmie, Tmod3, Tmpo, Tmppe, Tmsb4x, Tmt1a, Tmtc3, Tmtc4, Tmub1, Tmub2, Tmx1, Tmx2, Tmx3, Tmx4, Tnf, Tnfaip1, Tnfaip3, Tnfaip8, Tnfaip8l1,
Tnfrsf12a, Tnfrsf13c, Tnfrsf14, Tnfrsf23, Tnfrsf4, Tnfrsf8, Tnfrsf9, Tnfsf12, Tnfsf14, Tnfsf4, Tnfsfm13, Tnik, Tnip1, Tnk2, Tnks, Tnks2, Tnnt1, Tnpo3, Tnrc6c, Tns1, Tob2, Toe1, Togaram1, Tollip, Tom1l2,
Tomm20, Tomm22, Tomm34, Tomm40, Tomm40l, Tomm5, Tomm6, Tomm7, Tomm70a, Top1, Top2a, Top2b, Top3a, Top3b, Topbp1, Tor1a, Tor1aip1, Tor1aip2, Tor1b, Tor2a, Tor4a, Tox2, Tox4, Tpcn1, Tpcn2,
Tpd52l2, Tpgs2, Tpi1, Tpk1, Tpm1, Tpm3, Tpmt, Tpp1, Tpp2, Tppp, Tpr, Tpra1, Tprg1l, Tprn, Tpst1, Tpst2, Tpt1, Tpx2, Tra2a, Tra2b, Trabd, Tradd, Traf1, Traf2, Traf3ip3,
Traf4, Traf5, Traf6, Traf7, Trafd1, Traip, Trak2, Tram2, Trappc1, Trappc11, Trappc12, Trappc13, Trappc14, Trappc2, Trappc2b, Trappc3, Trappc8, Trappc9, Trbj2-1, Trbv1, Trbv12-1, Trbv31, Treml1, Trex1, Trgv6,
Triap1, Trib1, Trib2, Trib3, Trim13, Trim17, Trim21, Trim23, Trim24, Trim25, Trim27, Trim32, Trim34a, Trim35, Trim37, Trim39, Trim41, Trim44, Trim45, Trim46, Trim56, Trim59, Trim68, Trio, Triobp,
Trip10, Trip11, Trip12, Trip4, Trir, Trit1, Trmo, Trmt1, Trmt10a, Trmt10c, Trmt11, Trmt112, Trmt13, Trmt1l, Trmt2a, Trmt44, Trmt5, Trmt6, Trmt61a, Trnt1, Trp53, Trp53bp1, Trp53bp2, Trp53i11, Trp53inp1,
Trp53inp2, Trp53rkb, Trpc1, Trpc4ap, Trpm7, Trpm8, Trrap, Trub1, Trub2, Tsacc, Tsc1, Tsc2, Tsc22d2, Tsc22d3, Tsc22d4, Tsen2, Tsen34, Tsen54, Tsfm, Tsg101, Tsga10, Tshz1, Tsn, Tsnax, Tsnaxip1,
Tspan13, Tspan14, Tspan17, Tspan3, Tspan31, Tspan32, Tspan4, Tspoap1, Tspyl1, Tspyl2, Tspyl4, Tsr1, Tsr2, Tsr3, Tssc4, Tssk6, Tstd2, Tstd3, Ttbk2, Ttc1, Ttc13, Ttc14, Ttc16, Ttc19, Ttc21a,
Ttc28, Ttc3, Ttc38, Ttc39b, Ttc39d, Ttc4, Ttc41, Ttc5, Ttc7, Ttc9c, Ttf2, Tti1, Tti2, Ttk, Ttll1, Ttll11, Ttll12, Ttll13, Ttyh2, Ttyh3, Tuba1a, Tuba1b, Tuba1c, Tuba4a, Tubb2a,
Tubb2b, Tubb4b, Tubb5, Tubd1, Tube1, Tubg1, Tubg2, Tubgcp2, Tubgcp3, Tubgcp4, Tubgcp5, Tubgcp6, Tufm, Tulp3, Tulp4, Tusc2, Tusc3, Tut1, Tut4, Tut7, Tvp23b, Twf1, Twf2, Twnk, Twsg1,
Txk, Txlna, Txlng, Txn1, Txn2, Txndc11, Txndc12, Txndc15, Txndc16, Txndc9, Txnl1, Txnl4a, Txnl4b, Txnrd1, Txnrd2, Txnrd3, Tysnd1, Tyw1, Tyw2, Tyw5, Tzmp1, U2af1, U2af1l4, U2af2, U2surp,
Uap1, Uba1, Uba3, Uba6, Ubac1, Ubac2, Ubald1, Ubald2, Ubap1, Ubap2, Ubap2l, Ubb, Ube2a, Ube2b, Ube2c, Ube2d1, Ube2d2a, Ube2d3, Ube2e1, Ube2e3, Ube2g1, Ube2g2, Ube2h, Ube2i, Ube2j1,
Ube2j2, Ube2k, Ube2l3, Ube2m, Ube2n, Ube2o, Ube2q1, Ube2s, Ube2t, Ube2v1, Ube2v2, Ube2w, Ube2z, Ube3a, Ube3b, Ube3c, Ube4a, Ube4b, Ubfd1, Ubiad1, Ubl3, Ubl4a, Ubl7, Ubn1, Ubn2,
Ubox5, Ubp1, Ubqln1, Ubqln4, Ubr1, Ubr2, Ubr3, Ubr4, Ubr5, Ubr7, Ubtd1, Ubxn1, Ubxn11, Ubxn2b, Ubxn4, Ubxn6, Ubxn7, Uchl5, Uck1, Ucp2, Uevld, Ufd1, Ufl1, Ufm1, Ufsp1,
Ufsp2, Ugdh, Uggt1, Uggt2, Ugp2, Ugt1a6a, Uhrf2, Uimc1, Ulbp1, Ulk1, Ulk2, Umad1, Umps, Unc119, Unc119b, Unc13a, Unc45a, Unc50, Ung, Unk, Upf1, Upf2, Upf3a, Upf3b, Uqcc1,
Uqcc3, Uqcc4, Uqcr10, Uqcr11, Uqcrb, Uqcrc1, Uqcrc2, Uqcrfs1, Uqcrh, Uqcrq, Urb1, Urb2, Urm1, Urod, Use1, Usf1, Usf3, Uso1, Usp1, Usp10, Usp12, Usp15, Usp16, Usp18, Usp19,
Usp2, Usp20, Usp3, Usp30, Usp31, Usp32, Usp33, Usp34, Usp35, Usp36, Usp37, Usp38, Usp39, Usp4, Usp40, Usp42, Usp45, Usp48, Usp5, Usp53, Usp6nl, Usp8, Usp9x, Uspl1, Utp11,
Utp14b, Utp15, Utp20, Utp23, Utp25, Utp3, Utp4, Utp6, Uvssa, Uxs1, Vac14, Vamp1, Vamp2, Vamp3, Vamp4, Vapa, Vapb, Vars2, Vasp, Vav1, Vav2, Vcf1, Vcp, Vcpip1, Vcpkmt,
Vdac2, Vdac3, Vegfa, Vezt, Vgf, Vgll4, Vhl, Vipas39, Vipr1, Virma, Vkorc1, Vkorc1l1, Vma12, Vma22, Vmac, Vmn1r4, Vmp1, Vpreb1a, Vps11, Vps13c, Vps13d, Vps16, Vps18, Vps26a, Vps26c,
Vps28, Vps29, Vps33b, Vps35, Vps36, Vps37a, Vps37b, Vps37c, Vps45, Vps4a, Vps4b, Vps50, Vps51, Vps52, Vps53, Vps72, Vps9d1, Vrk1, Vrk2, Vrk3, Vsir, Vta1, Vti1b, Vwa1, Vwa8,
Vwf, Wac, Wapl, Wars1, Wasf1, Wasf2, Washc2, Washc3, Washc4, Washc5, Wasl, Wbp1, Wbp11, Wbp1l, Wbp2, Wbp4, Wdcp, Wdfy1, Wdfy2, Wdhd1, Wdpcp, Wdr1, Wdr12, Wdr13, Wdr18,
Wdr19, Wdr24, Wdr25, Wdr26, Wdr3, Wdr31, Wdr33, Wdr35, Wdr37, Wdr38, Wdr4, Wdr41, Wdr43, Wdr44, Wdr45b, Wdr46, Wdr47, Wdr48, Wdr5, Wdr53, Wdr55, Wdr59, Wdr5b, Wdr6, Wdr7,
Wdr70, Wdr73, Wdr74, Wdr75, Wdr76, Wdr77, Wdr82, Wdr83, Wdr83os, Wdr90, Wdr93, Wdtc1, Wee1, Wfdc17, Wfdc3, Whr1, Wipf1, Wipf2, Wipi2, Wiz, Wnk1, Wnt9b, Wrap53, Wrap73, Wrn,
Wrnip1, Wsb1, Wtap, Wwc2, Wwox, Wwp1, Wwtr1, Xab2, Xaf1, Xbp1, Xkr8, Xndc1, Xntrpc, Xpa, Xpc, Xpnpep1, Xpnpep3, Xpo1, Xpo4, Xpo5, Xpo6, Xpo7, Xpot, Xrcc2, Xrcc3,
Xrcc4, Xrcc6, Xrn1, Xrn2, Xrra1, Xtbd1, Xxylt1, Xylt2, Yars1, Yars2, Ybx1, Ybx3, Yeats2, Yeats4, Yif1a, Yif1b, Yipf2, Yipf3, Yipf4, Yipf5, Yipf6, Yjefn3, Yju2, Yju2b, Ykt6,
Ylpm1, Yme1l1, Ypel1, Ypel3, Ypel5, Yrdc, Ythdc1, Ythdf1, Ythdf2, Ythdf3, Ywhae, Ywhag, Ywhah, Ywhaz, Yy1, Zap70, Zbed6, Zbp1, Zbtb11, Zbtb17, Zbtb18, Zbtb20, Zbtb21, Zbtb22, Zbtb24,
Zbtb26, Zbtb3, Zbtb33, Zbtb37, Zbtb40, Zbtb41, Zbtb43, Zbtb44, Zbtb45, Zbtb48, Zbtb49, Zbtb5, Zbtb6, Zbtb7a, Zbtb7b, Zbtb8os, Zbtb9, Zc3h10, Zc3h11a, Zc3h12d, Zc3h13, Zc3h14, Zc3h15, Zc3h18, Zc3h3,
Zc3h4, Zc3h6, Zc3h7a, Zc3h8, Zc3hav1, Zc3hc1, Zc4h2, Zcchc10, Zcchc17, Zcchc2, Zcchc4, Zcchc7, Zcchc8, Zcchc9, Zcrb1, Zcwpw1, Zdhhc12, Zdhhc13, Zdhhc16, Zdhhc17, Zdhhc18, Zdhhc20, Zdhhc21, Zdhhc24, Zdhhc3,
Zdhhc4, Zdhhc5, Zdhhc7, Zdhhc9, Zer1, Zfand1, Zfand2a, Zfand2b, Zfand5, Zfas1, Zfc3h1, Zfhx2, Zfp1, Zfp101, Zfp106, Zfp110, Zfp113, Zfp119a, Zfp119b, Zfp12, Zfp120, Zfp128, Zfp141, Zfp142, Zfp143,
Zfp146, Zfp148, Zfp157, Zfp160, Zfp169, Zfp174, Zfp180, Zfp182, Zfp189, Zfp2, Zfp202, Zfp207, Zfp213, Zfp217, Zfp219, Zfp235, Zfp239, Zfp24, Zfp248, Zfp26, Zfp260, Zfp263, Zfp266, Zfp273, Zfp275,
Zfp276, Zfp277, Zfp28, Zfp280b, Zfp280c, Zfp280d, Zfp281, Zfp286, Zfp287, Zfp292, Zfp318, Zfp324, Zfp326, Zfp329, Zfp335, Zfp341, Zfp346, Zfp35, Zfp354c, Zfp36, Zfp367, Zfp369, Zfp36l1, Zfp382, Zfp383,
Zfp384, Zfp386, Zfp395, Zfp397, Zfp398, Zfp40, Zfp408, Zfp41, Zfp410, Zfp414, Zfp418, Zfp420, Zfp426, Zfp428, Zfp429, Zfp438, Zfp444, Zfp446, Zfp451, Zfp456, Zfp457, Zfp458, Zfp46, Zfp467, Zfp473,
Zfp507, Zfp51, Zfp513, Zfp523, Zfp524, Zfp526, Zfp54, Zfp551, Zfp553, Zfp560, Zfp563, Zfp566, Zfp568, Zfp574, Zfp580, Zfp583, Zfp593, Zfp595, Zfp597, Zfp598, Zfp60, Zfp605, Zfp606, Zfp607b, Zfp61,
Zfp622, Zfp623, Zfp628, Zfp637, Zfp638, Zfp639, Zfp64, Zfp644, Zfp646, Zfp65, Zfp652, Zfp653, Zfp655, Zfp658, Zfp661, Zfp664, Zfp667, Zfp668, Zfp672, Zfp677, Zfp68, Zfp687, Zfp688, Zfp689, Zfp69,
Zfp691, Zfp692, Zfp696, Zfp7, Zfp703, Zfp706, Zfp707, Zfp708, Zfp710, Zfp712, Zfp715, Zfp719, Zfp729a, Zfp729b, Zfp738, Zfp74, Zfp740, Zfp746, Zfp747, Zfp747l1, Zfp748, Zfp759, Zfp773, Zfp786, Zfp787,
Zfp790, Zfp799, Zfp800, Zfp809, Zfp81, Zfp810, Zfp82, Zfp825, Zfp827, Zfp830, Zfp839, Zfp84, Zfp846, Zfp85, Zfp850, Zfp865, Zfp867, Zfp868, Zfp87, Zfp871, Zfp874a, Zfp874b, Zfp90, Zfp91, Zfp933,
Zfp935, Zfp938, Zfp94, Zfp945, Zfp948, Zfp949, Zfp953, Zfp954, Zfp959, Zfp961, Zfpl1, Zfpm1, Zfr, Zfr2, Zfyve1, Zfyve16, Zfyve19, Zfyve21, Zfyve26, Zfyve27, Zgpat, Zgrf1, Zhx1, Zhx3, Zkscan1,
Zkscan14, Zkscan16, Zkscan5, Zkscan6, Zkscan8, Zmat2, Zmat5, Zmiz2, Zmym1, Zmym3, Zmym6, Zmynd19, Zmynd8, Znfx1, Zng1, Znhit1, Znhit2, Znhit3, Znhit6, Znrd2, Znrf2, Znrf3, Zpr1, Zranb1, Zranb3,
Zrsr2, Zrsr2-ps1, Zscan12, Zscan2, Zscan20, Zscan21, Zscan22, Zscan25, Zscan26, Zscan29, Zswim1, Zswim3, Zswim4, Zswim6, Zswim7, Zswim8, Zswim9, Zup1, Zw10, Zwint, Zxdc, Zyx, Zzef1, Zzz3
